developmental and epileptic encephalopathy 63
Homo sapiens, Rat Genome Database disease ontology annotations

A developmental and epileptic encephalopathy characterized by onset in the first months to years of life of refractory infantile spasms and myoclonic seizures and evere to profound developmental delay that has material basis in homozygous or compound heterozygous mutation in the CPLX1 gene on chromosome 4p16.

Identifier: DOID:0080426
Synonyms: CPLX1-RELATED CONDITION; DEE63; early infantile epileptic encephalopathy 63; EIEE63
Parent terms: is a early infantile epileptic encephalopathy; is a autosomal recessive disease; is a developmental and epileptic encephalopathy
Evidence codes: IAGP association of genotype and phenotype

Genes annotated directly (1):
- CPLX1 (complexin 1): IAGP from OMIM; IAGP from ClinVar PMID:25741868; IAGP from ClinVar PMID:28492532
